Organism: Homo sapiens
Source: Gene Ontology annotations
Aspect: molecular function
Evidence codes: EXP inferred from experiment; IBA biological aspect of ancestor; IDA direct assay; IEA electronic annotation; IMP mutant phenotype; TAS traceable author statement

Genes annotated directly (4):
- NDST3 (N-deacetylase and N-sulfotransferase 3): enables, IDA PMID:9915799; IEA; IBA
- NDST4 (N-deacetylase and N-sulfotransferase 4): enables, IEA; IBA
- NDST1 (N-deacetylase and N-sulfotransferase 1): enables, IDA PMID:18337501; IDA PMID:35137078; IMP PMID:9230113; EXP PMID:9744796; 3 more
- NDST2 (N-deacetylase and N-sulfotransferase 2): enables, TAS; IEA; IBA

GO term: heparan sulfate N-sulfotransferase activity
Catalysis of the reaction: 3'-phosphoadenylyl sulfate + alpha-D-glucosaminyl-[heparan sulfate](n) = adenosine 3',5'-bisphosphate + 2 H+ + N-sulfo-alpha-D-glucosaminyl-[heparan sulfate](n).
Identifier: GO:0015016
Synonyms: [heparan sulfate]-glucosamine N-sulfotransferase activity; [heparan sulphate]-glucosamine N-sulphotransferase activity; desulfoheparin sulfotransferase activity; heparin-glucosamine N-sulfotransferase activity; heparitin N-sulfotransferase activity; heparitin N-sulphotransferase activity
Parent terms: is a heparan sulfate sulfotransferase activity
